Organism: Mus musculus
Source: MSigDB 2026.2.Mm, GO biological process

Members (11):
- Aldh7a1 (aldehyde dehydrogenase family 7, member A1)
- Commd1 (COMM domain containing 1)
- Grin2a (glutamate receptor, ionotropic, NMDA2A (epsilon 1))
- Rab35 (RAB35, member RAS oncogene family)
- Rab5a (RAB5A, member RAS oncogene family)
- Rab5b (RAB5B, member RAS oncogene family)
- Rab5c (RAB5C, member RAS oncogene family)
- Sgsm3 (small G protein signaling modulator 3)
- Sort1 (sortilin 1)
- Tbc1d21 (TBC1 domain family, member 21)
- Usp6nl (USP6 N-terminal like)

Gene set: GOBP_PLASMA_MEMBRANE_TO_ENDOSOME_TRANSPORT
plasma membrane to endosome transport
Exact source: GO:0048227
